# positive regulation of vasculature development

Organism: Mus musculus
Source: Gene Ontology annotations
Aspect: biological process
Evidence codes: IEA electronic annotation; ISO sequence orthology

Any process that activates or increases the frequency, rate or extent of vasculature development.

Genes annotated directly (4):
- Cxcl12 (C-X-C motif chemokine ligand 12): involved in, ISO
- Cxcr4 (C-X-C motif chemokine receptor 4): involved in, ISO
- Tgfb1 (transforming growth factor, beta 1): involved in, IEA; ISO
- Tgfbr1 (transforming growth factor, beta receptor I): involved in, IEA; ISO

Further genes annotated to more specific terms (191):
Abl1, Acvrl1, Adam12, Add1, Adm, Adm2, Aggf1, Ago2, Agtr1a, Akt3, Angpt2, Angpt4, Angptl3, Anxa3, Apela, Aplnr, Aqp1, Bmper, Brca1, Btg1, C3, C3ar1, C5ar1, C6, Camp,
Ccbe1, Ccl11, Ccl24, Ccl5, Ccr3, Cd34, Cd36, Cd40, Cdh5, Cela1, Chi3l1, Chrna7, Clic3, Cma1, Ctnnb1, Cx3cl1, Cx3cr1, Cxcr2, Cxcr3, Cybb, Cyp1b1, Cysltr1, Cysltr2, Ddah1, Dll1,
Dsg2, Ecm1, Emc10, Emilin1, Emilin2, Emp2, Eng, Epha1, Erap1, Ets1, F3, Fgf1, Fgf18, Fgf2, Flt1, Foxc2, Fut1, Fut2b, Gab1, Gata2, Gata4, Gata6, Gdf2, Ghrl, Ghsr,
Grem1, Grn, Hc, Hgf, Hif1a, Hipk2, Hk2, Hmga2, Hmgb1, Hmox1, Hpse, Hspb1, Hspb6, Hyal1, Igf2, Il10, Il1a, Il1b, Isl1, Itga5, Itgax, Itgb1, Itgb2, Itgb3, Itgb8,
Jak1, Jcad, Jmjd8, Jup, Kdr, Klf4, Lgals3, Lrg1, Mdk, Mir23a, Mir23b, Mir24-1, Mir24-2, Mir27a, Mir27b, Mmp9, Mtdh, Mydgf, Nfe2l2, Ninj1, Nodal, Nos3, Notch4, Nr2e1, Nras,
Nrp1, Ntrk1, Pak4, Pdcd6, Pdcl3, Pdpk1, Pgf, Pik3cd, Pik3r6, Pkm, Plcg1, Prkca, Prkcb, Prkd1, Prkd2, Prl2c2, Psg22, Ptgis, Ptk2b, Ptpn6, Pxn, Ramp2, Rapgef3, Rhob, Rras,
Rtn4, Runx1, S100a1, Sash1, Sbp, Sbpl, Sema5a, Serpine1, Sfrp2, Shh, Sirt1, Sirt6, Slc39a12, Smad1, Smoc2, Sp1, Sphk1, Stat3, Stim1, Tbxa2r, Tek, Tert, Tgfbr2, Tgm2, Thbs1,
Tie1, Tjp1, Tlr3, Tnfrsf1a, Tnn, Uts2, Uts2r, Vash2, Vegfa, Vegfb, Vegfc, Wars2, Wnk1, Wnt5a, Xbp1, Zc3h12a

Identifier: GO:1904018
Synonyms: up regulation of vasculature development; up-regulation of vasculature development; upregulation of vasculature development
Parent terms: is a positive regulation of developmental process; is a positive regulation of multicellular organismal process; is a regulation of vasculature development
Regulates: positively regulates vasculature development
Child terms with annotated genes: positive regulation of angiogenesis (192)
